Disease: Senior-Loken syndrome 1
Species: Xenopus laevis
Database: Alliance of Genome Resources disease annotations
Description: A Senior-Loken syndrome that has material basis in homozygous mutation in the NPHP1 gene on chromosome 2q13.
Identifier: DOID:0061277
Synonyms: SLSN1
Parent terms: is a Senior-Loken syndrome
Evidence codes: IEA electronic annotation

Associated genes (1):
- nphp1.L (nephronophthisis 1 (juvenile) L homeolog): implicated via orthology, IEA based on NPHP1 (Hsa)
